Curated Gene Ontology annotations of one organism
Evidence codes: ISS sequence or structural similarity

N,N-dimethylformamidase activity (molecular function, GO:0050116)
- dmfA1 (N,N-dimethylformamidase alpha subunit): enables, ISS
- dmfA2 (N,N-dimethylformamidase beta subunit): enables, ISS

Organism: Paracoccus aminophilus
